ceramide cholinephosphotransferase activity
Homo sapiens, Gene Ontology annotations

Catalysis of the reaction: CDP-choline + ceramide = CMP + H+ + sphingomyelin.

Identifier: GO:0047493
Parent terms: is a phosphotransferase activity, for other substituted phosphate groups
Aspect: molecular function
Evidence codes: IBA biological aspect of ancestor; IDA direct assay

Genes annotated directly (3):
- SAMD8 (sterile alpha motif domain containing 8): enables, IBA
- SGMS1 (sphingomyelin synthase 1): enables, IDA PMID:14685263; IBA
- SGMS2 (sphingomyelin synthase 2): enables, IDA PMID:14685263; IBA
